LHX3 (LIM homeobox 3)
Homo sapiens, ChEA3 tissue library, circulatory

Content: genes co-expressed with the factor in samples of this tissue

Co-expressed genes (300):
AC079325.5, RP11-112L18.1, ENDOU, AMH, IFNA22P, NEURL3, AC016831.6, RSPH4A, RP11-44N21.2, OTOP2, TAS2R2, RP11-55J15.2, GNG3, HSD17B3, DDN, SRMS, KCMF1, NSUN2, GNG13, ARTN, DRC11L, RNF114, UNC5CL, ZNF296, NDUFA5P8,
HSD3B2, RP11-408A13.2, RP11-466G12.3, PRR22, RP11-88I21.1, SLC8A2, DHX37, PRELID3BP2, RP11-96L14.8, IGLV2-34, RP11-5P18.3, ZDHHC20P2, RP11-145A3.4, CLASRP, FNDC8, SMTNL1, RP11-23J9.3, PATL1, USP36, LRIT3, GAL3ST1, ALPG, RP11-339D20.1, RP11-885L14.1, PRSS3P4,
PROK1, YRDC, AOC2, OR10G6, RP1-63P18.2, TLR9, CTB-147N14.7, OGFR, RP11-126O22.5, DDX31, TRIM14, OR52Q1P, RP11-147B8.4, SP6, FOXD4L1, FBXO39, CYP4F33P, NLRP9, PPAN-P2RY11, IFIT1, DNAJC11, GPATCH1, REM2, GJB4, PABPC1L2B,
CH507-216K13.1, CDC42EP1, CMPK2, RP11-2C24.5, ACR, RNPS1, ATP2B3, ACTL7B, UBE2FP1, IFIT3, MIA-RAB4B, MATN1, RNF133, HERC5, SP5, PNPT1, FRG2JP, IFIT5, RSAD2, SP110, GUCA1B, RFPL3S, OR6C74, MX1, USP18,
OASL, DKC1, SQSTM1, TEKT1, RP1-102E24.6, ISG15, CTRB1, ATF4, RHOXF1P3, LY6G6C, FGF6, BRAP, FUT7, RIGI, GJB5, KCNG3, RNASE13, FOXR1, OR7E115P, SLC25A28, EPHA2, MPL, VWA3A, DCLRE1CP1, MX2,
HELZ2, OVGP1, FAM194C, ZNF285BP, MC5R, ZNF335, UTP4, NOP2, IFI6, UBIAD1, OAS3, CNTF, AC068134.10, PISD, SURF6, FAM209A, IFIH1, FOSL1, FOXD3, LLNLR-304A6.2, HERC6, RRN3, DDX51, GREP1, TRMT61A,
VDAC1P13, CTRB2, SNX18P13, EPSTI1, RP11-108F13.2, RP4-641G12.3, IGFALS, GMEB2, PUS1, NOC2L, PDCD2L, S100A14, GET4, PTBP1, CFAP141, RP1-34B20.4, NHLH1, OAS2, ATXN7L2, NLGN3, RP11-339F13.2, YY1AP1, RRH, CMTR1, HSPA9,
RP11-445O16.2, GNAT1, ZNF777, RP11-195E2.1, TUBB8B, PHC2, CLDN9, GNL2, RP11-476C8.2, RP11-11A9.1, RP11-551L14.8, TRPM1, EFCAB8, RP13-644M16.1, AC005758.1, IRF7, STX1A, TDRD7, CFAP53P1, SLC6A13, POU4F3, FBXO6, TIGD4, MYBBP1A, CYP27B1,
NXF5, PES1, RP11-564D11.3, ASS1P12, RP11-306K13.1, POLR3C, ARL14, RP11-1348G14.6, RP5-1003J2.4, AC079753.5, TECTA, ZNF385A, PYY2, SNAPC1, HPX, SENP3-EIF4A1, MAJIN, GPN2, HLA-DOB, OAS1, TOMM22P5, RMC1, AIRIM, RP13-685P2.7, BNIP5,
RP11-250H24.2, RP11-147I11.1, HOXB9, BNIP3P11, SH2D4B, SMIM23, FUT5, ETV7, GDF15, SLC10A5, GAL3ST2, TLX2, RP11-811I15.1, ATXN1L, TWNK, SPATA32, IFNB1, NOP56, TMEM89, IL17C, IFIT2, FCF1P2, UTP14A, NFKBIB, ZC3H3,
ERN1, AIMP2, XPO5, ZNF598, USP41P, ZNF408, CEACAM20, SLC12A7, RP11-287D1.3, DGCR8, DKK4, ZNF316, RP1-149A16.16, DFFBP1, CCNB3, ADAM5, ZNF778, ABCB11, RTP4, ADPRS, RP5-1055C14.6, PLAC8L1, FAM24B, RRP1, ATE1OSP,
BEST4, OR4D1, UNC93B1, PNO1, ARHGAP39, UCN2, ZC3H18, FAM186B, TRIM26, DHDH, SHFL, BTC, RP1-228P16.1, GABRR2, FAM86B2, RRP12, SUPV3L1, OR10J7P, PALB2, RP11-1277A3.2, ANKLE2, DTX3L, AP003385.2, CTB-31C7.3, RP5-930J4.5
